microRNA set: Rassf4
Species: Mus musculus
Database: miEAA, miRTarBase mature

microRNAs (5):
- mmu-miR-1190
- mmu-miR-17-5p
- mmu-miR-324-3p
- mmu-miR-541-5p
- mmu-miR-883a-5p
